Pathway: Bile Acid Direct Signalling Pathway (1)
Species: Mus musculus
Database: PathWhiz, Enrichment Map gene sets
Identifier: PW087627
Note: members projected from human orthologs

Genes (5):
- Slc10a2 (solute carrier family 10, member 2)
- Slco1a4 (solute carrier organic anion transporter family, member 1a4)
- Abcc4 (ATP-binding cassette, sub-family C member 4)
- Nr1h4 (nuclear receptor subfamily 1, group H, member 4)
- Gpbar1 (G protein-coupled bile acid receptor 1)
